# Human papillomavirus 94 E7 protein (gene: E7)

Organism: Homo sapiens
Source: Enrichr library Virus-Host PPI P-HIPSTer 2020
Set type: human proteins that interact, or are predicted to interact, with a virus or viral protein
Resource: http://phipster.org/

Genes (9):
- ARHGEF4 (Rho guanine nucleotide exchange factor 4)
- ESR1 (estrogen receptor 1)
- GRB2 (growth factor receptor bound protein 2)
- SRC (SRC proto-oncogene, non-receptor tyrosine kinase)
- STAT1 (signal transducer and activator of transcription 1)
- STAT3 (signal transducer and activator of transcription 3)
- VARS1 (valyl-tRNA synthetase 1)
- VHL (von Hippel-Lindau tumor suppressor)
- VHLL (VHL like)
